# ADP binding

Organism: Caenorhabditis elegans
Source: Gene Ontology annotations
Aspect: molecular function
Evidence codes: IBA biological aspect of ancestor; IEA electronic annotation

Binding to ADP, adenosine 5'-diphosphate.

Genes annotated directly (3):
- atp-1 (ATP synthase subunit alpha, mitochondrial): enables, IBA
- ced-4 (Cell death protein 4): enables, IEA
- pgk-1 (putative phosphoglycerate kinase): enables, IBA

Identifier: GO:0043531
Synonyms: adenosine 5'-diphosphate binding; adenosine diphosphate binding
Parent terms: is a adenyl ribonucleotide binding; is a anion binding
